Organism: Homo sapiens
Source: Enrichr library Rummagene signatures
Set type: gene sets mined from supplementary tables of open-access papers
Resource: https://rummagene.com/

Labelled up (41):
ANAPC5, ARFGEF3, ATG9B, ATP2B4, BMP6, CACNG4, CEP70, CFAP43, COL4A6, CSTA, DNAJA4, DUOX1, DUOXA1, DUS4L, EGFL8, FCER2, GREB1L, GSDMC, HSD17B13, HSF4, HYKK, IGFBP6, ISL1, KCNK10, LAMA1,
MLST8, MPND, NUDT18, PNLDC1, SCARF1, SIM2, SLC46A2, SLURP1, SOCS2, TCF7, TNXA, TNXB, TPPP, TPPP3, UPP1, ZNRF1

Gene set: PMC10029215-12864 2023 9215 MOESM4 ESM.xlsx-GOEA UP-Unnamed 10
Study: PMC10029215
